ZNF224 (zinc finger protein 224)
Homo sapiens, ChEA3 tissue library, innate immunity

Content: genes co-expressed with the factor in samples of this tissue

Co-expressed genes (300):
HELB, CASP8, ZNF490, RP11-274B21.1, RPL32P3, ZNF528, TPH2, CCDC125, TYW5, ZNF225, ZNF619, ZNF37A, ZNF493, LINC01347, AP4S1, WHAMMP3, EP400P1, OLA1P3, IRAK4, HSD17B2, TIGD1, POLR1HASP, SLC25A45, ZNF440, RP11-308D16.2,
MYH7B, DLEU1, C4orf36, ZNF101, TRIM38, N4BP2L2, LA16C-431H6.6, SLC1A6, ZNF587, ZNF429, DYNAP, CEP295, ABRAXAS1, FBXW12, KIAA2012, GALR1, DGKE, FBXO48, ZC3H11D, C4BPB, RICTOR, INTS6, ASPA, ZNF557, ZNF585A,
POLN, RP11-10O17.1, AC024560.3, ZNF841, SPDYE2, AOPEP, ZNF585B, ABCA9, TPD52L1, KRT17P5, CASP10, ZNF550, TRAPPC3L, ORC2, CASP14, CTD-2554C21.2, SPRYD4, ADGRF1, ZNF45, CCL28, ZNF321P, TAF8, ZNF426, MTRFR, CDKL5,
ZNF765, ACSBG1, MPV17L, CYB5R5, C2orf92, RSRP1, SLC22A25, SHC4, LHFPL5, ABHD18, RNPC3, TEX35, SLC30A8, HINFP, EYS, IGFL4, LRRC77P, PIAS1, ZNF383, KIR3DX1, ZNF430, NOS1, CHRM5, MSL3, ZNF774,
SNTN, AC016712.1, AC090804.1, C12orf60, ZNF845, BMS1P1, KLRD1, ARHGAP15, PGBD2, KDM5A, GANC, SPDYE15, ANKRD20A8P, GYG2P1, ANKLE1, UNC13C, ZNF169, ANKRD44, GOLGA2P5, DTWD1, ZNF439, FRG1DP, TRIM52, FBXO24, EFCAB12,
RP11-252A24.2, VWC2, TMEM260, CTD-2311M21.2, STX17, RP11-307A17.2, RNF125, RP11-124L9.2, AACS, AL136097.1, SLFN12L, ZNF525, RABGAP1L, AL023806.1, SPDYE1, AKR1B15, YAF2, MTO1, CFAP69, PIK3C3, DHODH, DENND2C, ZNF625, RP11-47I22.4, CYSLTR1,
TCEANC, GTF2IP13, ZNF839, CICP27, OPRD1, FAM228B, SMG1P7, RP5-1049G16.4, CTD-2245F17.3, CATSPERG, RP1L1, RP11-58E21.1, PPHLN1, NOX5, ZSWIM1, GTF2IP7, SHISA9, WTIP, AC017081.1, AC017081.3, PROSER3, CYP1A2, CLN5, CFAP92, SLC2A11,
KIF6, PRDM14, AC007040.11, NCOA3, HTN3, MIER1, ZNF230, FAM153B, XPNPEP3, SFXN2, ZNF44, WFDC1, GADL1, HYKK, AMD1P4, PLIN5, GTPBP10, SLCO1A2, DAPK2, ZNF814, ZNF670-ZNF695, CDK12, ZNF562, PTPN3, CA5B,
ACSM2B, SLC19A4P, PUS7L, BMS1P4, POC1B, KIN, ABCB9, B4GALNT2, IYD, SEPTIN14, PPP5D1P, POLR2J3, ZNF850, EFCAB3, TMEM116, FAM221A, SLC27A5, SLC14A2, RSKR, ERCC4, AC009120.3, TEX9, SUZ12P1, SPDYE16, TCAM1P,
RP11-188C12.2, CDC20B, OR7E47P, CEP192, PROM2, SIRT5, ANKRD20A19P, PDE4C, ALPK1, GUSBP2, HTN1, DNAJC22, CNTRL, NXNL2, AGAP5, RPAP2, VCPIP1, ZNF431, PPP1R1C, CCDC122, RP11-313P13.4, LDHAL6CP, LPO, TASL, SLC33A1,
KCNV1, ZBTB35, SLC6A20, ZFP42, WDPCP, NCMAP, TBCK, PKD1L2, TAC4, RP11-536C10.3, SEC14L6, SH2D3A, DHX8, ADGRG2, INTS6L, AC008072.1, ZNF221, MRE11, RSBN1L, GSG1, NEB, TRMT10B, ZNF551, GRM6, DDX52,
STK3, CATSPER2, RP11-455G16.1, SACK1F, ZNF37BP, ZBTB3, ZNF519, SLC35D4, RP11-286N22.8, ADGRD2, PLEKHM1P1, SLC60A2, ZNF843, PLPP2, USP28, SEPSECS, PDE6A, ZNF3, ZNF626, TSPAN10, NLRP5, FYB2, ATP6V0A2, RP11-488L18.4, UGT2B15
